# sensory system development

Organism: Sus scrofa
Source: Gene Ontology annotations
Aspect: biological process
Evidence codes: IEA electronic annotation

The process whose specific outcome is the progression of a sensory system over time from its formation to the mature structure.

Genes annotated directly (2):
- ISL1 (ISL LIM homeobox 1): involved in, IEA
- POU4F1 (POU class 4 homeobox 1): involved in, IEA

Further genes annotated to more specific terms (141):
- DZANK1 (double zinc ribbon and ankyrin repeat domains 1)
- TBC1D32 (TBC1 domain family member 32)
- PITX3 (paired like homeodomain 3)
- SLC6A3 (solute carrier family 6 member 3)
- ZNF513 (zinc finger protein 513)
- FOXL2 (forkhead box L2)
- NHS (NHS actin remodeling regulator)
- GDF3 (growth differentiation factor 3)
- CRYBB1 (crystallin beta B1)
- P2RY12 (purinergic receptor P2Y12)
- C1QA (complement C1q A chain)
- DCLK2 (doublecortin like kinase 2)
- EPHA2 (EPH receptor A2)
- PROX2 (prospero homeobox 2)
- MAF (MAF bZIP transcription factor)
- SOX11 (SRY-box transcription factor 11)
- NF2 (NF2, moesin-ezrin-radixin like (MERLIN) tumor suppressor)
- TSPAN12 (tetraspanin 12)
- PAX4 (paired box 4)
- CHD7 (chromodomain helicase DNA binding protein 7)
- NEUROD1 (neuronal differentiation 1)
- PLAAT3 (phospholipase A and acyltransferase 3)
- LHX1 (LIM homeobox 1)
- PTF1A (pancreas associated transcription factor 1a)
- ATF4 (activating transcription factor 4)
- CRYBG3 (crystallin beta-gamma domain containing 3)
- CRYGD
- CRYGS (crystallin gamma S)
- FBN2 (fibrillin 2)
- CRB1 (crumbs cell polarity complex component 1)
- PROM1 (prominin 1)
- SOX4 (SRY-box transcription factor 4)
- SIPA1L3 (signal induced proliferation associated 1 like 3)
- RD3 (RD3 regulator of GUCY2D)
- TMOD1 (tropomodulin 1)
- CYP1B1 (cytochrome P450 family 1 subfamily B member 1)
- DCX (doublecortin)
- SAXO6 (stabilizer of axonemal microtubules 6)
- MEIS3 (Meis homeobox 3)
- PROX1 (prospero homeobox 1)
- SIX3 (SIX homeobox 3)
- ZDHHC16 (zinc finger DHHC-type palmitoyltransferase 16)
- TWIST1 (twist family bHLH transcription factor 1)
- BMP7 (bone morphogenetic protein 7)
- ABCB5 (ATP binding cassette subfamily B member 5)
- TMEM132E (transmembrane protein 132E)
- LCTL (lactase like)
- TFAP2B (transcription factor AP-2 beta)
- TDRD7 (tudor domain containing 7)
- SLC44A4 (solute carrier family 44 member 4)
- LOC100154892 (gamma-crystallin F)
- LOC100522220 (gamma-crystallin F)
- DLL1 (delta like canonical Notch ligand 1)
- CPAMD8 (C3 and PZP like alpha-2-macroglobulin domain containing 8)
- HES5 (hes family bHLH transcription factor 5)
- SIX6 (SIX homeobox 6)
- LAMA1 (laminin subunit alpha 1)
- MFAP2 (microfibril associated protein 2)
- CRYBA1 (crystallin beta A1)
- SOX12 (SRY-box transcription factor 12)
- FOXE3 (forkhead box E3)
- SCO2 (synthesis of cytochrome C oxidase 2)
- LRP5 (LDL receptor related protein 5)
- ME3 (malic enzyme 3)
- ATOH7 (atonal bHLH transcription factor 7)
- PBX1 (PBX homeobox 1)
- CRYGN (crystallin gamma N)
- FOXF2 (forkhead box F2)
- RS1 (retinoschisin 1)
- CRB2 (crumbs cell polarity complex component 2)
- CEP290 (centrosomal protein 290)
- ACTL6A (actin like 6A)
- STRA6 (signaling receptor and transporter of retinol STRA6)
- ATF6 (activating transcription factor 6)
- HIPK1 (homeodomain interacting protein kinase 1)
- MAB21L2 (mab-21 like 2)
- PBX4 (PBX homeobox 4)
- INHBA (inhibin subunit beta A)
- EFEMP1 (EGF containing fibulin extracellular matrix protein 1)
- CRYBA2 (crystallin beta A2)
- SLC39A5 (solute carrier family 39 member 5)
- NIPBL (NIPBL cohesin loading factor)
- PDGFRA (platelet derived growth factor receptor alpha)
- PXDN (peroxidasin)
- MFAP5 (microfibril associated protein 5)
- NRP1 (neuropilin 1)
- ADAMTS18 (ADAM metallopeptidase with thrombospondin type 1 motif 18)
- HIPK2 (homeodomain interacting protein kinase 2)
- PDE6B (phosphodiesterase 6B)
- WT1 (WT1 transcription factor)
- ZHX2 (zinc fingers and homeoboxes 2)
- PAX6 (paired box 6)
- CACNA1C (calcium voltage-gated channel subunit alpha1 C)
- ALDH1A3 (aldehyde dehydrogenase 1 family member A3)
- LOC100156107 (gamma-crystallin B)
- C5H12orf57 (chromosome 5 C12orf57 homolog)
- TGFB2 (transforming growth factor beta 2)
- CRYAA (crystallin alpha A)
- TYRP1 (tyrosinase related protein 1)
- STAT3 (signal transducer and activator of transcription 3)
- PRSS56 (serine protease 56)
- SOX9 (SRY-box transcription factor 9)
- CRYGC
- PRICKLE1 (prickle planar cell polarity protein 1)
- PTPRM (protein tyrosine phosphatase receptor type M)
- CHRDL1 (chordin like 1)
- RBP4 (retinol binding protein 4)
- RDH13 (retinol dehydrogenase 13)
- TH (tyrosine hydroxylase)
- NEUROD4 (neuronal differentiation 4)
- SH3PXD2B (SH3 and PX domains 2B)
- KRT12 (keratin 12)
- RP1
- PBX2 (PBX homeobox 2)
- CNGA3 (cyclic nucleotide gated channel subunit alpha 3)
- COL4A1 (collagen type IV alpha 1 chain)
- FREM2 (FRAS1 related extracellular matrix 2)
- MEIS2 (Meis homeobox 2)
- SAMD7 (sterile alpha motif domain containing 7)
- CRYBA4 (crystallin beta A4)
- PHACTR4 (phosphatase and actin regulator 4)
- FBN1 (fibrillin 1)
- RAB3GAP1 (RAB3 GTPase activating protein catalytic subunit 1)
- PDE6A (phosphodiesterase 6A)
- PDGFRB (platelet derived growth factor receptor beta)
- SLC1A1 (solute carrier family 1 member 1)
- PMEL (premelanosome protein)
- MED1 (mediator complex subunit 1)
- SMARCD3 (SWI/SNF related, matrix associated, actin dependent regulator of chromatin, subfamily d, member 3)
- CRYBB3 (crystallin beta B3)
- COL5A1 (collagen type V alpha 1 chain)
- MAB21L1 (mab-21 like 1)
- CRYBB2 (crystallin beta B2)
- NRL (neural retina leucine zipper)
- MEGF11 (multiple EGF like domains 11)
- SMARCA4 (SWI/SNF related, matrix associated, actin dependent regulator of chromatin, subfamily a, member 4)
- BFSP1 (beaded filament structural protein 1)
- C3 (complement C3)
- BMP6 (bone morphogenetic protein 6)
- PITX2 (paired like homeodomain 2)
- TENM3 (teneurin transmembrane protein 3)

Identifier: GO:0048880
Parent terms: is a system development; is a animal gross anatomical part developmental process
Child terms with annotated genes: lateral line system development (2); visual system development (139)
